Organism: Homo sapiens
Source: Gene Ontology annotations
Aspect: biological process
Further genes annotated only to more specific terms: 811
Evidence codes: IMP mutant phenotype; ISS sequence or structural similarity

Genes annotated directly (3):
- LEP (leptin): involved in, IMP PMID:8589726
- LEPR (leptin receptor): involved in, ISS
- TNP1 (transition protein 1): involved in, IMP PMID:10781074

GO term: sexual reproduction
A type of reproduction that combines the genetic material of two gametes (such as a sperm or egg cell or fungal spores). The gametes have an haploid genome (with a single set of chromosomes, the product of a meiotic division) and combines with one another to produce a zygote (diploid).
Identifier: GO:0019953
Parent terms: is a reproductive process
Child terms with annotated genes: gamete generation (626); mating (2); fertilization (120); meiotic cell cycle (214)
